Organism: Homo sapiens
Source: Gene Ontology annotations
Aspect: cellular component
Further genes annotated only to more specific terms: 785
Evidence codes: EXP inferred from experiment; IBA biological aspect of ancestor; IC inferred by curator; IDA direct assay; IEA electronic annotation; IMP mutant phenotype; ISS sequence or structural similarity; NAS non-traceable author statement; TAS traceable author statement

Genes annotated directly (181):
- ABCA1: located in, IDA PMID:24097981; IEA
- ABCA2: located in, IDA PMID:11309290
- ACE: located in, IDA PMID:17077303
- ACKR3: located in, IDA PMID:22300987
- ACKR5: is active in, IBA | located in, IDA PMID:37554323
- ADRA2C: located in, TAS PMID:10196213
- ADRB2: located in, TAS PMID:10734107
- AGAP2: located in, IDA PMID:12388557
- ANXA1: located in, IDA PMID:18767904
- ANXA2: located in, IDA PMID:18767904; IDA PMID:21645192
- APP: located in, IDA PMID:18353773
- APPL1: located in, IDA PMID:26583432; IEA
- APPL2: located in, IDA PMID:21645192; IEA
- ARF6: located in, TAS PMID:10913182; IDA PMID:20682791; IEA
- ARRDC3: is active in, IBA | located in, EXP PMID:16269462; EXP PMID:23208550; IDA PMID:23236378; IEA
- ARRDC4: located in, IDA PMID:23236378
- ATG9A: located in, IDA PMID:23093945
- AVPR1A: located in, TAS PMID:10858434; IDA PMID:14757828
- AVPR1B: located in, TAS PMID:10858434
- AVPR2: located in, TAS PMID:10858434; IDA PMID:14757828
- BACE1: is active in, IBA | located in, IDA PMID:10531052; EXP PMID:11466313; EXP PMID:15886016; IEA
- BDKRB2: located in, IDA PMID:17077303
- BECN1: located in, IDA PMID:23878393; IEA
- BET1L: located in, IDA PMID:15215310
- BIRC6: located in, IDA PMID:18329369; IEA
- BSG: located in, EXP PMID:29739904; IDA PMID:29739904; IEA
- C9orf72: is active in, IBA | located in, IDA PMID:24549040; IEA
- CALCRL: located in, IDA PMID:10882736
- CAV1: located in, IDA PMID:20682791
- CBLIF: located in, IDA PMID:8886952
- CCDC120: located in, EXP PMID:25326380; IEA
- CCR5 (C-C motif chemokine receptor 5): located in, IDA PMID:10679098
- CD164: located in, IDA PMID:11027692; IDA PMID:26197441
- CDH1 (cadherin 1): located in, EXP PMID:15689490; IEA
- CDK2 (cyclin dependent kinase 2): located in, IDA PMID:21262353; IEA
- CHMP2B: colocalizes with, IDA PMID:24878737
- CHMP4A: colocalizes with, IDA PMID:24878737
- CHMP4B (charged multivesicular body protein 4B): located in, IDA PMID:17701905
- CLEC18A: located in, TAS PMID:26170455; IEA
- CLEC18B: located in, TAS PMID:26170455; IEA
- CLEC18C (C-type lectin domain family 18 member C): located in, TAS PMID:26170455; IEA
- CLVS1: is active in, IBA | located in, IDA PMID:19651769
- CLVS2: is active in, IBA | located in, IDA PMID:19651769
- CREG1 (cellular repressor of E1A stimulated genes 1): located in, IDA PMID:33966596; IEA
- CST7: located in, IDA PMID:15752368
- CTSE: is active in, IBA | located in, IDA PMID:7983070; IEA
- CUBN: located in, EXP PMID:14576052; EXP PMID:29402915; IEA
- DGKH (diacylglycerol kinase eta): located in, IDA PMID:12810723
- DGKQ: located in, IDA PMID:22732145
- DNM2: located in, IDA PMID:15731758; IEA
- DYSF: located in, IDA PMID:20595382
- ECE1: located in, IDA PMID:18039931
- ECPAS: located in, EXP PMID:15496406; IEA
- EGFR: colocalizes with, IDA PMID:16554368 | located in, IDA PMID:14702346; IDA PMID:17182860; IDA PMID:22732145; EXP PMID:27153536; 1 more
- ENTR1: located in, IDA PMID:25278552; IEA
- EXPH5: is active in, IBA | located in, IDA PMID:19966785
- EZR: located in, IDA PMID:21148287
- FLOT1: located in, IDA PMID:20682791; IEA
- FLOT2: located in, IDA PMID:20682791; IEA
- FOLR1: located in, EXP PMID:8567728; IEA
- FYN: located in, IDA PMID:15611048; IEA
- GIGYF2: located in, IDA PMID:20670374
- GP2: located in, IDA PMID:19907495; ISS; IEA
- GPR135: located in, IDA PMID:28827538
- GPR15: located in, IDA PMID:28615320
- GPR61: is active in, IBA | located in, IDA PMID:28827538
- GPR62: is active in, IBA | located in, IDA PMID:28827538
- GRAP2: located in, IDA PMID:21179510; IEA
- GRB2: located in, IDA PMID:21179510; IEA
- HGS: located in, IDA; IDA PMID:15611048
- HPSE: located in, IDA PMID:11973358
- IGF2R: located in, IDA PMID:15078902; IEA
- IL15: located in, TAS PMID:10851076; TAS
- JAK1: located in, TAS; IEA
- JAK3: located in, TAS; IEA
- KDR: located in, IDA PMID:23262137
- KIF16B: located in, IDA PMID:17641687
- LAPTM4B: located in, IDA PMID:25588945; IEA
- LEPROT: located in, IDA PMID:18042720
- LHCGR: located in, TAS PMID:10617611
- LPAR1: located in, IDA PMID:19306925; IEA
- LRPAP1: is active in, IBA | located in, IDA PMID:7774585
- M6PR: located in, IDA PMID:15078902; IEA
- MAGEL2 (MAGE family member L2): located in, IDA PMID:23452853
- MARCHF1 (membrane associated ring-CH-type finger 1): located in, IDA PMID:14722266
- MARCHF3: located in, IDA PMID:14722266
- MARCHF8: located in, IDA PMID:14722266
- MLC1: located in, IDA PMID:18165104
- MYO6: located in, EXP PMID:23023224; IEA
- OCIAD1: is active in, IBA | located in, ISS; IEA
- OCIAD2: located in, IDA PMID:29743632; ISS; IEA
- OCRL: located in, EXP PMID:21971085; EXP PMID:25869668; IEA
- OSBPL1A: located in, IDA PMID:29858488
- PDCD6: located in, EXP PMID:19864416; IEA
- PI4K2A: is active in, IBA | located in, EXP PMID:16443754; EXP PMID:23146885; ISS; IEA
- PI4KB: located in, TAS PMID:9584208
- PKN1: located in, IDA PMID:9478917; IEA
- PLD1: located in, IDA PMID:14718562
- PLEKHF1: colocalizes with, IDA PMID:22115783
- PLIN3: located in, TAS PMID:9590177
- PRKCI: located in, EXP PMID:9566925; IEA
- PRKCZ: located in, EXP PMID:9566925; IEA
- PRSS16: is active in, IBA | located in, IDA (part of cortical thymic epithelial cell) PMID:10527559; IEA
- PTPN23: is active in, IBA | located in, IDA PMID:21179510; IEA
- RAB10: located in, IDA PMID:20576682
- RAB11FIP2: is active in, IBA | located in, IDA PMID:16905101
- RAB11FIP3: located in, IDA PMID:15601896; IDA PMID:16148947
- RAB11FIP4: located in, IDA PMID:20682791; IEA
- RAB35: located in, EXP PMID:16950109; EXP PMID:21951725; IEA
- RAB5A: located in, ISS (part of hippocampal neuron; part of axon terminus; part of hippocampal neuron; part of dendrite); IEA
- RAB5B (RAB5B, member RAS oncogene family): located in, IDA PMID:10491193
- RABEP1: is active in, IBA | located in, IDA PMID:20682791; IEA
- RABEPK: located in, TAS PMID:9230071
- RASSF9: located in, IDA PMID:9837933; IEA
- RBSN: located in, NAS PMID:11062261
- RFTN1: located in, IDA PMID:21266579; IEA
- RHOA: located in, IMP PMID:19887681
- RNF13: located in, IDA PMID:24387786; IEA
- RNF167: located in, IDA PMID:24387786; IEA
- RUFY1: located in, IDA PMID:11877430
- RUFY2: located in, ISS PMID:11877430
- SCOC: colocalizes with, IDA PMID:22354037
- SLC26A7: located in, IDA PMID:16524946
- SLC46A1: located in, IDA PMID:19074442
- SMPD1: located in, IDA PMID:20956541
- SNX11: is active in, IBA | located in, IDA PMID:23615901; IEA
- SNX17: located in, IDA PMID:23382219; IDA PMID:28892079; IEA
- SNX2: located in, IDA; IEA
- SNX27: located in, IC PMID:27385586; IEA
- SNX5: is active in, IBA | located in, EXP PMID:11485546; IEA
- SNX6: is active in, IBA | located in, IDA; IEA
- SORL1 (sortilin related receptor 1): located in, IDA PMID:16174740; IDA PMID:21385844
- SPAST: colocalizes with, IDA PMID:19000169 | located in, EXP PMID:23897888; IEA
- STARD3 (StAR related lipid transfer domain containing 3): located in, IDA PMID:29858488; IEA
- STARD3NL: located in, IDA PMID:29858488
- STING1 (stimulator of interferon response cGAMP interactor 1): located in, IDA PMID:29694889
- STS (steroid sulfatase): located in, TAS PMID:2668275
- STX4: located in, IDA PMID:20956541
- STX7: located in, IDA PMID:10564279; IEA
- STX8: located in, IDA PMID:10564279
- SYTL4: located in, IDA PMID:19966785
- TBC1D12 (TBC1 domain family member 12): located in, EXP PMID:28384198; IEA
- TFRC: located in, IDA; IDA PMID:14612438; TAS PMID:8394993; IEA
- TGFBR1: located in, IDA PMID:26583432; IEA
- THSD1: located in, IDA PMID:29069646
- TICAM1: is active in, IDA PMID:18222170; IBA
- TICAM2: is active in, IDA PMID:28630139; IBA
- TM9SF2: located in, TAS PMID:9729438
- TMEM175: is active in, IBA | located in, IDA PMID:26317472
- TNFAIP1: located in, IDA PMID:19637314; IEA
- TOLLIP: located in, EXP PMID:15047686; EXP PMID:31263572; IEA
- TOM1: is active in, IBA | located in, IDA PMID:15047686; IDA PMID:16412388
- TOM1L1: is active in, IBA | located in, IDA PMID:15611048; IDA PMID:16412388
- TPCN1: located in, TAS PMID:22012985
- TRAF3: is active in, IDA PMID:18222170 | located in, ISS; IEA
- TRAK1: located in, EXP PMID:18675823; IEA
- TRIM27: located in, IDA PMID:23452853
- TSG101: located in, IDA PMID:17940959
- UBAP1: located in, EXP PMID:21757351; IEA
- UBXN6 (UBX domain protein 6): part of, IDA PMID:26475856
- UNC93B1: is active in, IBA | located in, IDA PMID:21642595; ISS; IEA
- VAMP4: located in, TAS PMID:9553086; IEA
- VIPAS39 (VPS33B interacting protein, apical-basolateral polarity regulator, spe-39 homolog): located in, IDA PMID:23918659; IEA
- VPS11: is active in, IBA | located in, IDA PMID:20682791; IEA
- VPS26A: is active in, IBA | located in, IDA; IDA PMID:20682791; IEA
- VPS28: located in, IDA PMID:11134028; IDA PMID:17940959
- VPS29: is active in, IBA | located in, IDA; IEA
- VPS33B: located in, IDA PMID:23918659
- VPS35: located in, IDA; IDA PMID:15078903; IDA PMID:28892079; IEA
- VPS35L: is active in, IBA | located in, EXP PMID:25355947; IDA PMID:28892079; IEA
- VPS36: located in, IDA PMID:20682791; IEA
- VPS37B: located in, IDA PMID:17940959
- VPS4A: is active in, IBA | located in, IDA PMID:17940959; IEA
- VPS4B: is active in, IBA | located in, IDA PMID:11563910; IEA
- VTI1A: located in, ISS (part of brain)
- WASHC2C: located in, IDA PMID:20923837
- WASHC4: is active in, IBA | located in, IDA PMID:20923837; IEA
- WASHC5: is active in, IBA | located in, IDA PMID:20923837; IEA
- WDFY2: located in, EXP PMID:16873553; IEA
- YKT6: located in, IDA PMID:15215310
- ZNRF1: located in, IDA; IEA

Genes annotated directly: located in, IEA (76):
- ABCG4 (ATP binding cassette subfamily G member 4)
- ADCYAP1R1 (ADCYAP receptor type I)
- ANKRD50 (ankyrin repeat domain 50)
- AP1G1 (adaptor related protein complex 1 subunit gamma 1)
- AP1G2 (adaptor related protein complex 1 subunit gamma 2)
- AP4E1 (adaptor related protein complex 4 subunit epsilon 1)
- ARAP1 (ArfGAP with RhoGAP domain, ankyrin repeat and PH domain 1)
- ARFGEF2 (ARF guanine nucleotide exchange factor 2)
- ARPC2 (actin related protein 2/3 complex subunit 2)
- ATP1A2 (ATPase Na+/K+ transporting subunit alpha 2)
- ATP6V0B (ATPase H+ transporting V0 subunit b)
- ATP7A (ATPase copper transporting alpha)
- ATP7B (ATPase copper transporting beta)
- ATP8A2 (ATPase phospholipid transporting 8A2)
- BLOC1S6 (biogenesis of lysosomal organelles complex 1 subunit 6)
- CCDC22 (CCC complex scaffolding subunit CCDC22)
- CD74 (CD74 molecule)
- CDKN1B (cyclin dependent kinase inhibitor 1B)
- CHMP1B (charged multivesicular body protein 1B)
- CHMP3 (charged multivesicular body protein 3)
- CLCN5 (Cl-/H+ antiporter 5)
- CYBA (cytochrome b-245 alpha chain)
- DCSTAMP (dendrocyte expressed seven transmembrane protein)
- DTX1 (deltex E3 ubiquitin ligase 1)
- EEA1
- EHBP1 (EH domain binding protein 1)
- EHBP1L1 (EH domain binding protein 1 like 1)
- EHD1 (EH domain containing 1)
- FGFR4 (fibroblast growth factor receptor 4)
- FKBP15 (FKBP prolyl isomerase family member 15)
- FLT1 (fms related receptor tyrosine kinase 1)
- FSHR (follicle stimulating hormone receptor)
- FYCO1 (FYVE and coiled-coil domain autophagy adaptor 1)
- GAPVD1 (GTPase activating protein and VPS9 domains 1)
- GIT1 (GIT ArfGAP 1)
- GOLPH3 (golgi phosphoprotein 3)
- GPC1 (glypican 1)
- HMGB1 (high mobility group box 1)
- INSR (insulin receptor)
- JAK2 (Janus kinase 2)
- KCNK1 (potassium two pore domain channel subfamily K member 1)
- LAMP1 (lysosome associated membrane protein 1)
- LDLR (low density lipoprotein receptor)
- LRP2 (LDL receptor related protein 2)
- MIB2 (MIB E3 ubiquitin protein ligase 2)
- MVB12A (multivesicular body subunit 12A)
- MVB12B (multivesicular body subunit 12B)
- NOX1 (NADPH oxidase 1)
- NPC1 (NPC intracellular cholesterol transporter 1)
- NTRK2 (neurotrophic receptor tyrosine kinase 2)
- PCSK9 (proprotein convertase subtilisin/kexin type 9)
- RAB4A (RAB4A, member RAS oncogene family)
- S1PR1 (sphingosine-1-phosphate receptor 1)
- SLA (Src like adaptor)
- SLC11A2 (solute carrier family 11 member 2)
- SLC2A4 (solute carrier family 2 member 4)
- SLC34A1 (solute carrier family 34 member 1)
- SNX4 (sorting nexin 4)
- STMN2 (stathmin 2)
- TBC1D14 (TBC1 domain family member 14)
- TBC1D3 (TBC1 domain family member 3)
- TBC1D3C (TBC1 domain family member 3C)
- TBC1D3D (TBC1 domain family member 3D)
- TBC1D3F (TBC1 domain family member 3F)
- TBC1D3G (TBC1 domain family member 3G)
- TBC1D3H (TBC1 domain family member 3H)
- TBC1D3I (TBC1 domain family member 3I)
- TBC1D3K (TBC1 domain family member 3K)
- TBC1D3L (TBC1 domain family member 3L)
- TF (transferrin)
- TGFB2 (transforming growth factor beta 2)
- TJAP1 (tight junction associated protein 1)
- USP6 (ubiquitin specific peptidase 6)
- VPS8 (VPS8 subunit of CORVET complex)
- WIPI1 (WD repeat domain, phosphoinositide interacting 1)
- ZFYVE21 (zinc finger FYVE-type containing 21)

Genes annotated directly: is active in, IBA (46):
ATP9B, PDCD6IP, RAB8A, ARRDC5, RAB8B, STAMBP, PACSIN1, RAB33B, RAB26, RAB3B, PIK3C3, ENTHD1, PACSIN2, STAMBPL1, STEAP3, RAB12, RAB3D, RAB40B, VAMP7, STEAP1B, CLINT1, RAB24, SNX25, STEAP1, EPN3,
DOP1A, SNX32, SNX10, RAB3C, MYCBPAP, EPN1, VPS26B, RAB40C, TOM1L2, UVRAG, DOP1B, PACSIN3, PI4K2B, ATP9A, RAB40A, RAB33A, RAB40AL, EPN2, VPS18, RAB13, RAB37

Genes annotated directly: located in, ISS; IEA (21):
- ABCB6 (ATP binding cassette subfamily B member 6 (LAN blood group))
- TLR7 (toll like receptor 7)
- LRRK2 (leucine rich repeat kinase 2)
- VMA22 (vacuolar ATPase assembly factor VMA22)
- UBR4 (ubiquitin protein ligase E3 component n-recognin 4)
- ABCG1 (ATP binding cassette subfamily G member 1)
- ATP6V0A4 (ATPase H+ transporting V0 subunit a4)
- RD3 (RD3 regulator of GUCY2D)
- TLR9 (toll like receptor 9)
- PTPRN (protein tyrosine phosphatase receptor type N)
- GFRA1 (GDNF family receptor alpha 1)
- CPNE6 (copine 6)
- ITSN1 (intersectin 1)
- OPRM1 (opioid receptor mu 1)
- TNK2 (tyrosine kinase non receptor 2)
- SLC6A9 (solute carrier family 6 member 9)
- BIN1 (bridging integrator 1)
- NSG1 (neuronal vesicle trafficking associated 1)
- ABCB11 (ATP binding cassette subfamily B member 11)
- TMEM184A (transmembrane protein 184A)
- RNF112 (ring finger protein 112)

Genes annotated directly: is active in, IBA | located in, IEA (10):
AP1AR, ASTN1, ASTN2, BACE2, COMMD1, RAB3A, STEAP2, STEAP4, VPS16, VPS26C

Genes annotated directly: located in, ISS (4):
ATP6V1E1, MYO1D, NSG2, SLC6A5

Genes annotated directly: located in, TAS (4):
NGFR, IL15RA, IL2RG, IL2RB

Genes annotated directly: located in, IDA (13):
TMEM192 TMEM106B SNX1 VOPP1 RPS6KC1 SYT3 CLTC CLTA ANKFY1 RAB21 RAB5C GRN RNF32

Complexes and other annotated entities (2):
- CHEVI tethering complex: located in, IDA PMID:23918659
- Heparanase complex: located in, IDA PMID:11973358

GO term: endosome
A vacuole to which materials ingested by endocytosis are delivered.
Identifier: GO:0005768
Parent terms: is a cytoplasmic vesicle; part of endomembrane system
Child terms with annotated genes: early endosome (451); late endosome (339); endosome membrane (628); endosome lumen (44); CORVET complex (7); endolysosome (40); ESCRT complex (30); pinosome (9); recycling endosome (217); tubular endosome (5); sorting endosome (6); presynaptic endosome (9); postsynaptic endosome (20); endosomal intralumenal vesicle (9); TRAPPII protein complex (12)
